GO term: activation of GTPase activity
Species: Gallus gallus
Database: Gene Ontology annotations
Description: Any process that initiates the activity of an inactive GTPase through the replacement of GDP by GTP.
Identifier: GO:0090630
Parent terms: is a positive regulation of GTPase activity
Aspect: biological process
Evidence codes: ISS sequence or structural similarity

Genes annotated directly (1):
- SDC4 (syndecan 4): involved in, ISS
